Gene list: Retinal Drusen
Species: Homo sapiens
Database: Harmonizome dataset HuGE Navigator Gene-Phenotype Associations
Description: OMIM mapping confirmed by DO. [SN]. (Human Disease Ontology, DOID_2569)
Set type: phenotype
Association: gene-phenotype associations by automated GWAS curation
Measurement: genetic association by text-mining

Genes (10):
ABCA1, APOE, ARMS2, BFAR, C2, C3, CFB, CFH, EFEMP1, HTRA1
